Organism: Homo sapiens
Source: ChEA3 tissue library, adipose
Content: genes co-expressed with the factor in samples of this tissue

Co-expressed genes (300):
MARCHF10, OR10Y1P, TMEFF2, CORIN, CCDC54, HTR1B, MC4R, DIO2, LRRTM3, CRACR2A, PCDHGA12, TRMT6, AC093616.4, TRBV5-8, TTLL6, PRR16, TIMM8A, ABC13-48559800H2.1, SLITRK1, TRNP1, RPS2P55, ATXN7L2, KLHL4, TIPIN, FTH1P20,
CFHR1, DPF1, LRATD1, PIPSL, RP11-495P10.9, GCNT1, BDH2P1, ULBP1, RLIMP2, NEURL1, RPL14P3, EFHC2, RP1-159M24.1, RP11-244J10.1, CTC-338M12.13, RPL37P23, RP11-386M24.4, RP11-176H8.3, DPY19L1P2, IL20RB, PGBD4P8, HSP90AB3P, IL19, TNRC18P1, TMEM17,
ZFP30, AC006014.8, SHISA7, CHST6, ASTE1, PPDPFL, HFM1, RP11-475C16.1, NEDD8-MDP1, ZNF71, VSTM2L, TOR4A, TRIML2, NME7, EHD3, A2ML1, KCNIP3, RP11-402K9.1, LCMT1, RP11-73B2.6, CHN1, COL8A1, ZNF566, CCN4, DIRC1,
DMC1, AC226119.4, SAP30, CMC1, NRBF2P3, EEF1A1P6, RHBDD1, NEBL, ZNF561, TMEM186, TIFA, HEY2, WNT5A, WNT5B, TRBV12-4, FBLN1, RABEPK, SPRING1, SLC38A4, BATF2, UBE2FP1, CEACAM3, CYP4F11, ZNF792, RP11-439I14.1,
LL22NC03-80A10.6, RASSF9, ZCCHC9, POLR2J4, TMTC4, HECTD2, NAA35, RP11-740C1.2, ALKBH2, NDFIP2, CASS4, CRNKL1, MTND1P8, GS1-114I9.3, POLR1F, ZFP2, TMEM171, TEX29, SHQ1, SPATA6, C1orf87, TRMT112P3, SIX3, PSG4, RP13-401N8.3,
ANAPC10, MB21D2, PHETA1, GOLPH3L, TMEM38B, OPN3, CPPED1, TMEM114, ARG2, NLRP10, RPS23P8, ADRA1B, MYO1D, VCF1, AC131263.1, CRADD, HERC2P4, RECK, RPL22L1, TIPE3, FAM3C, AVEN, PTGDR, CHRNA7, CDK8,
SPCS3, TTC39A, CPNE7, CEP89, CH507-9B2.9, LSP1P2, RP11-452N17.1, TUBB2BP1, C1QTNF6, SLC35D1, CLDN18, TRBV13, RGPD8, NEFL, GCOM1, WDR64, DNAJB4, EEF1AKMT3, ZNF253, RP11-452G18.2, LINC02210, FAM53C, FBLN5, CTHRC1, TSPAN5,
STEAP1B, CAMK2N1, SDC4, DUOX1, ANKRD34A, COL7A1, PRKD1, GPM6B, STMN2, RP13-104F24.3, RPL18AP7, IKBIP, SNX12, BCORL1, NPM1P14, LA16C-306E5.2, CBFB, SLC44A1, TPM3P9, RP11-49I11.2, SMC6, SNX18, RPS2P46, CDCA3, RPL29P19,
TMEM178B, GRIA1, STXBP6, SLC35F5, RPS6KA2, DCN, ADCY10P1, TCEAL9, SYT1, FAM180A, TRAK2, GJA3, OR7E36P, OSTC, TAF12, ADAM10, MCM8, MACROD2, RP11-269G24.7, IGF2BP2, YTHDF1, IL36R, RAB11FIP5, VGLL3, OSBPL3,
ZSWIM5P2, NOL11, IPO11, DNAJC12, PTX3, FN1, RP11-114M1.3, CHST15, GGTLC4P, ZNF474, RAD1, HOXC11, COPS8, PDLIM5, PTGFR, USP43, MICU3, TRAM1, POU3F3, SEC14L2, CMTM7, SLC17A5, USP53, GPHRA, LIMK1,
DYNLT5, ANKRD28, DKK2, GALNT5, COPB2, LACTB, CARD16, GALE, CMTM4, CERS5, HS6ST1, CDC23, GNB4, CCT4, ZMYM4, GRAMD2B, LPAR1, GPR63, PEX3, NIPAL3, SLC2A10, ZNF385D, COL3A1, ADAM9, MAD1L1,
SETDB2, RP11-824M15.3, POMT2, RAET1K, FIBIN, TRIM25, PGF, ADAMTS7P4, IGF1R, DCAF12, SEC31A, NABP2, PHETA2, PTPRD, ZEB1, HAUS6P3, RNASEK-C17orf49, HS2ST1, ABC14-864958H18.2, LAYN, HACD4, LOX, OR10J5, RPSA, WASHC5

Transcription factor: NFXL1 (nuclear transcription factor, X-box binding like 1)
